Organism: Homo sapiens
Source: miEAA, miRPathDB GO Biological process mature

microRNAs (3):
- hsa-miR-509-5p
- hsa-miR-509-3-5p
- hsa-miR-4418

microRNA set: epithelial cell differentiation involved in mammary gland alveolus development
